microRNA set: membrane microdomain
Species: Homo sapiens
Database: miEAA, miRPathDB GO Cellular component mature

microRNAs (13):
hsa-miR-1-3p, hsa-miR-126-3p, hsa-miR-135a-5p, hsa-miR-155-5p, hsa-miR-199a-5p, hsa-miR-200c-3p, hsa-miR-329-3p, hsa-miR-34a-5p, hsa-miR-362-3p, hsa-miR-451a, hsa-miR-6818-5p, hsa-miR-9-3p, hsa-miR-92a-1-5p
